Organism: Homo sapiens
Source: ChEA3 tissue library, muscle
Content: genes co-expressed with the factor in samples of this tissue

Co-expressed genes (300):
ATAD3C, RP11-791G16.2, C17orf75, OTUD6A, CTC-484M2.1, RPL7P50, RP11-401L13.4, GSDMA, RP11-310N16.1, MRPS17, NME6, MED18, RP11-435F13.2, AC021016.7, MRPL48, TMEM52B, FNBP1P1, RP11-270M14.1, MDS2, RP11-208P4.1, RPL7P15, RP5-961K14.2, CTD-2192J16.15, RPL7P38, FTH1P11,
RPL6P25, AC012454.4, RHBDL2, AL360294.1, RPS7P4, MISO1, FAM74A4, RPL9P18, EEF1A1P28, RPL10P3, RPL7P13, EEF1GP4, HSPE1P10, RPL5P17, RP1-217P22.2, CYP3A43, RP11-382D8.5, RP11-209A2.1, RP11-254B13.4, RP11-262D11.2, LRRC37A5P, CHRNB4, RPS6P20, PRR23C, KCNC2,
RP11-2I17.1, C8orf44, RP11-804M7.1, BSND, SVOP, VSIG1, ZNF563, RP11-266I3.1, ZBTB3, SCNM1, RP3-417G15.1, HSD17B13, EIF3EP2, AGXT, RPL7P47, CRTAM, DNAJC5B, SLC52A3, RP11-864G5.1, TMEM116, CTD-2290C23.1, EEF1A1P42, GPATCH1, AKR1B10, CATSPER2P1,
NLRP8, AC007969.5, RPL10P1, CCDC38, FMC1, RPL29P25, MEI1, RPL9P32, ZP2, FAM161B, CEACAM8, RPS5P3, RP13-824C8.2, METTL2A, RPL7P25, FTH1P3, RP11-355O1.7, C2orf80, LRRC28, AC010287.1, FANCD2OS, RPL23AP61, ZNF729, FUT6, CD33,
MTFMT, CELA2A, THAP6, USE1, RPS7P15, ZNF90P1, EEF1B2P6, TPT1P6, ATP5F1CP1, RP11-55K22.2, MTCO3P21, RPAIN, RP11-685B14.1, ELP4, RPL13P6, LIAS, CTD-2651B20.5, IMMP1L, AC009967.3, IGHVII-28-2, RPS6P22, SLC25A26, ZSCAN21, FAUP1, MCPH1,
RPL23AP11, KLK11, RPL5P11, GAPDHP23, UNC79, SLC51A, ZNHIT3, RPS6P25, FAM186A, OTOA, RP11-382J24.2, MRPL57, RP11-309P22.1, HMGB1P35, FAM182B, NMUR1, PAEP, RP11-185N2.1, NBPF13P, SENP8, RPL23AP30, HNRNPA1P41, ST13P10, NPM1P34, AC007016.3,
RP11-849H4.2, MYH16, RPL7AP14, SLC6A11, RPL7P18, FAAP24, RPS4XP17, IL12RB1, BTF3P9, NPM1P5, CCDC198, CH17-184J24.1, RP11-37J13.1, TPM3P4, CTC-487M23.8, DEPDC4, RPL10P15, TTLL10, PCDHA9, RPL35P5, RP3-469D22.1, GAPDHP67, PABPC1P11, IMMTP1, PSTK,
C2CD4A, FTH1P1, NBR2, PSMC1P7, RPL7AP25, ST13P6, RP11-423E7.1, RP11-293F5.8, ACTBP12, TPM3P2, HNRNPA1P7, RPL7AP6, ATG10, ACKR2, GAPDHP32, PRDX1P1, RPL4P2, SETD4, RPL23AP86, CTD-2194F4.2, RP11-54C4.2, LIPT1, RP11-754I20.3, PLA2G2D, AARD,
HNRNPDLP2, RPL7P53, HMGB1P20, FTH1P4, ACTG1P18, RP11-539G18.1, GAPDHP28, CYCSP1, NUDT6, CHCHD2P2, SDHDP1, ACTG1P19, RP1-101G11.2, RP11-640N20.6, HNRNPA1P34, NDUFB10P1, RP11-464I4.1, RPL7AP57, GOSR1, SLC25A21, CYCSP55, RPSAP49, EIF1P3, GAPDHP41, ACTG1P16,
CCT4P1, ST13P3, TLR10, GAPDHP2, RPL7P59, PIGH, GAPDHP38, TPM3P8, RPL6P12, RP11-557J10.3, DNASE1L3, RPS11P5, NPIPA2, GTF2IP14, RP11-182I10.1, RPSAP32, ATP5F1AP1, TPMT, RP5-1056L3.3, FBXO36, HNRNPA1P60, SERBP1P1, RP11-369K16.1, ACTBP14, RPL9P25,
RP11-488L18.1, AICDA, ZNF596, EIF4A2P2, CYCSP34, RP11-452J6.2, COX6CP16, RP11-367G18.2, MS4A10, AC004158.1, HSP90AA2P, CCDC27, HNRNPA1P67, FGF22, KARS1P1, ACTG1P24, EMC3, GAPDHP14, RPL13AP6, DNAAF1, RP11-295H24.3, CTB-167G5.6, POTEE, XRCC6P2, RPSAP15,
ZNF570, SSX5, NKAP, RP11-299L17.1, TTC22, GAPDHP15, RP11-144L1.8, CTD-2521M24.13, PABIR3, LLNLF-187D8.1, RAD51C, TATDN3, RP4-765C7.2, RPSAP44, MIOX, RP11-564A8.4, AMN1, AC009022.1, AC068491.3, VDAC1P7, RP11-345J13.1, METTL6, STX8, MEIOC, AGBL4

Transcription factor: ZNF16 (zinc finger protein 16)
